Organism: Homo sapiens
Source: Harmonizome dataset GeneRIF Biological Term Annotations
Set type: biological term
Association: gene-biological term associations from literature-supported statements describing functions of genes
Measurement: association by literature curation

Genes (7):
- SHOX (SHOX homeobox)
- TPM2 (tropomyosin 2)
- TPM3 (tropomyosin 3)
- ACTA1 (actin alpha 1, skeletal muscle)
- RYR1 (ryanodine receptor 1)
- MYH7 (myosin heavy chain 7)
- LMNA (lamin A/C)

Gene list: disproportion
